Organism: Homo sapiens
Source: Harmonizome dataset GeneRIF Biological Term Annotations
Set type: biological term
Association: gene-biological term associations from literature-supported statements describing functions of genes
Measurement: association by literature curation

Genes (11):
- TSC2 (TSC complex subunit 2)
- CSPG4 (chondroitin sulfate proteoglycan 4)
- TP53 (tumor protein p53)
- CXCL12 (C-X-C motif chemokine ligand 12)
- CDH1 (cadherin 1)
- CHL1 (cell adhesion molecule L1 like)
- PAX8 (paired box 8)
- EGFR (epidermal growth factor receptor)
- OGG1 (8-oxoguanine DNA glycosylase)
- PAX2 (paired box 2)
- VEGFD (vascular endothelial growth factor D)

Gene set: angiomyolipoma
A cell type benign neoplasm that from perivascular epithelioid cells. (Human Disease Ontology, DOID_3314)
